Organism: Drosophila melanogaster
Source: Gene Ontology annotations
Aspect: biological process
Evidence codes: IBA biological aspect of ancestor

Genes annotated directly (1):
- htt (huntingtin): involved in, IBA

GO term: regulation of CAMKK-AMPK signaling cascade
Any process that modulates the frequency, rate or extent of CAMKK-AMPK signaling cascade.
Identifier: GO:1905289
Parent terms: is a regulation of calcium-mediated signaling
Regulates: regulates CAMKK-AMPK signaling cascade
